Organism: Homo sapiens
Source: Probes & Drugs

Targets (7):
- CA1 (carbonic anhydrase 1): biochemical pActivity 5.58
- CA12 (carbonic anhydrase 12): biochemical pActivity 6.09
- CA14 (carbonic anhydrase 14): biochemical pActivity 5.39
- CA2 (carbonic anhydrase 2): biochemical pActivity 5.47
- CA7 (carbonic anhydrase 7): biochemical pActivity 6.11
- CA9 (carbonic anhydrase 9): biochemical pActivity 5.26
- TRPA1 (transient receptor potential cation channel subfamily A member 1): activator

Compound: METHYLPARABEN
